# GOBP_REGULATION_OF_CHONDROCYTE_DIFFERENTIATION

Organism: Homo sapiens
Source: MSigDB 2026.2.Hs, GO biological process

regulation of chondrocyte differentiation

Members (39):
ACVRL1, ADAMTS12, ADAMTS7, BMP6, BMPR1B, CCN4, CHADL, EFEMP1, GDF5, GDF6, GREM1, HOXA11, LOXL2, MBOAT2, MDK, NKX3-2, NR5A2, PKDCC, POR, PRKG2, PTGER1, PTH, PTHLH, PTPN11, RFLNA,
RFLNB, SCIN, SIX2, SMAD3, SMAD7, SNAI2, SOX5, SOX6, SOX9, TGFBR1, TRPS1, WNT9A, ZBTB16, ZNF219

Exact source: GO:0032330
